# transcription elongation factor complex

Organism: Arabidopsis thaliana
Source: Gene Ontology annotations
Aspect: cellular component
Evidence codes: IBA biological aspect of ancestor

Any protein complex that interacts with RNA polymerase II to increase (positive transcription elongation factor) or reduce (negative transcription elongation factor) the rate of transcription elongation.

Genes annotated directly: part of, IBA (5):
- AT1G63210 (Transcription elongation factor Spt6)
- AT1G71080 (RNA polymerase II transcription elongation factor)
- AT5G38050 (RNA polymerase II transcription elongation factor)
- AT5G46030 (transcription elongation factor-like protein)
- GTB1 (global transcription factor group B1)

Further genes annotated to more specific terms (22):
GTC2, KTF1, AT2G34210, CYCT1;4, AT2G42780, PHP, AT5G59140, VIP4, CYCT1;3, SPT42, CYCT1;2, ELF8, AT5G45190, SPT16, GTA2, NERD, CYCT1;1, HMG, AT5G08565, VIP3, VIP5, ELF7

Identifier: GO:0008023
Parent terms: is a nuclear protein-containing complex; part of nucleoplasm
Child terms with annotated genes: cyclin/CDK positive transcription elongation factor complex (5); Cdc73/Paf1 complex (7); DSIF complex (5); super elongation complex (2); FACT complex (3); elongin complex (2)
